Organism: Homo sapiens
Source: Enrichr library DisGeNET
Set type: genes associated with a disease
Resource: https://www.disgenet.org

Genes (9):
SCN8A, HTR1A, CYP2D6, CHRM4, TRH, ADORA2A, ATP7A, ADRB2, ACHE

Gene list: Fine Tremor
